# aldehyde catabolic process

Organism: Homo sapiens
Source: Gene Ontology annotations
Aspect: biological process
Evidence codes: IBA biological aspect of ancestor; IDA direct assay; IEA electronic annotation

The chemical reactions and pathways resulting in the breakdown of aldehydes, any organic compound with the formula R-CH=O.

Genes annotated directly (3):
- AKR1A1 (aldo-keto reductase family 1 member A1): involved in, IEA
- ALDH2 (aldehyde dehydrogenase 2 family member): involved in, IDA PMID:20062057; IDA PMID:27521998; IBA
- ALDH3B1 (aldehyde dehydrogenase 3 family member B1): acts upstream of or within, IDA PMID:20699116

Genes annotated directly: involved in, IBA (4):
- ALDH1A1 (aldehyde dehydrogenase 1 family member A1)
- ALDH1A2 (aldehyde dehydrogenase 1 family member A2)
- ALDH1A3 (aldehyde dehydrogenase 1 family member A3)
- ALDH1B1 (aldehyde dehydrogenase 1 family member B1)

Further genes annotated to more specific terms (11):
HOGA1 AGXT ADH4 GATD1 ESD PARK7 HAGH AGXT2 PDXP ADH5 PNKD

Identifier: GO:0046185
Synonyms: aldehyde breakdown; aldehyde catabolism; aldehyde degradation
Parent terms: is a aldehyde metabolic process; is a catabolic process
Child terms with annotated genes: glyoxylate catabolic process (3); pyridoxal 5'-phosphate catabolic process (1); formaldehyde catabolic process (3); methylglyoxal catabolic process (4); glyoxal catabolic process (1)
